MAP3K12 (mitogen-activated protein kinase kinase kinase 12)
Homo sapiens, KEA3, HIPPIE library

Content: binding partners from HIPPIE

Interacting proteins (20):
- MBIP (MAP3K12 binding inhibitory protein 1)
- HSP90AA1 (heat shock protein 90 alpha family class A member 1)
- MAPK6 (mitogen-activated protein kinase 6)
- RPL18A (ribosomal protein L18a)
- TSC22D1 (TSC22 domain family member 1)
- FRA10AC1 (FRA10A associated CGG repeat 1)
- RGS1 (regulator of G protein signaling 1)
- EGFR (epidermal growth factor receptor)
- HNRNPL (heterogeneous nuclear ribonucleoprotein L)
- FTL (ferritin light chain)
- MAPK8IP1 (mitogen-activated protein kinase 8 interacting protein 1)
- TGM2 (transglutaminase 2)
- MAP2K7 (mitogen-activated protein kinase kinase 7)
- HSP90AB1 (heat shock protein 90 alpha family class B member 1)
- MAP2K4 (mitogen-activated protein kinase kinase 4)
- MAPK14 (mitogen-activated protein kinase 14)
- SH3RF1 (SH3 domain containing ring finger 1)
- MAPK8IP2 (mitogen-activated protein kinase 8 interacting protein 2)
- ELAVL1 (ELAV like RNA binding protein 1)
- MAP3K11 (mitogen-activated protein kinase kinase kinase 11)
